D-lactate dehydrogenase (cytochrome) activity
Xenopus tropicalis, Gene Ontology annotations

Catalysis of the reaction: (R)-lactate + 2 [Fe(III)cytochrome c] = 2 [Fe(II)cytochrome c] + 2 H+ + pyruvate.

Identifier: GO:0004458
Synonyms: (R)-lactate:ferricytochrome-c 2-oxidoreductase activity
Parent terms: is a oxidoreductase activity, acting on the CH-OH group of donors, cytochrome as acceptor; is a D-lactate dehydrogenase activity
Aspect: molecular function
Evidence codes: IBA biological aspect of ancestor; IEA electronic annotation

Genes annotated directly (1):
- ldhd (lactate dehydrogenase D): enables, IEA; IBA
